Organism: Homo sapiens
Source: Enrichr library ARCHS4 TFs Coexp
Set type: genes whose expression correlates most with the named gene across public RNA-seq samples
Resource: http://amp.pharm.mssm.edu/archs4

Genes (299):
AC004692.5, AC009362.2, AC017035.2, AC024937.6, AC026248.1, AC064850.4, AC073410.1, AC073900.4, AC083873.4, AC087650.1, AC092570.3, AC092933.4, AC108039.3, ACBD7, ACSM5P1, AKR1C6P, ANKRD62, ANKRD62P1, ANKUB1, AP000721.4, AP000797.2, AP1M1, ARHGAP42P5, ARR3, ASMT,
ASS1P1, ATP1B3P1, BTBD7P1, C17orf75, C5AR2, C8orf44, CARD9, CCDC24, CCDC74A, CCT7P1, CD69, CDC37P1, CDK5RAP1, CENPV, CEP68, CFAP68, CH17-264B6.3, CHD1L, CHST6, CIMAP1A, CLEC2A, CLN3, CNNM1, COA7, COPS8P2,
CTA-313A17.3, CTC-512J14.5, CTD-2135J3.4, CTD-2302E22.1, CTD-2325A15.3, CTD-2545G14.7, CTD-2583A14.1, CTD-2666L21.2, CTD-3105H18.18, DAPK2, DNHD1, DPH7, DUSP29, EDC3, EEF1A1P21, EFHC2, EIF4A2P3, EMBP1, ENPP7P1, ERCC1, ERG, ERLIN1, ETF1P1, EZH1, FADS6,
FAM114A2, FAM120B, FAM156B, FAM194C, FAM218A, FAM9C, FGGY, FLVCR1, FMO4, FOXN4, FTLP5, GAB4, GAGE12E, GAPDHP42, GAPT, GDPD4, GID4, GJA9, GJD4, GPAA1P2, GPR108, GUCY1B1, GUCY2D, H3-3B, HLA-DRB6,
HNRNPA1P3, HNRNPMP1, HSPD1P9, HSPE1P10, HTRA4, IFT38, INHCAP, IQCC, KCNH4, KCNV1, KIAA0753, KLF2P4, KLHDC10, KRABD1, KRTAP10-7, KRTAP12-2, KRTAP12-3, KRTAP5-4, LDHAL6B, LGALS17A, LIAT1, LRRC37A13P, LRRC37A7P, LRRIQ4, LTBR,
MAPKAP1, METTL21A, MIA-RAB4B, MOK, MORN3, MS4A4E, MTCO1P46, MTND2P31, NANOGP5, NANOS3, NELFCD, NFS1, NIFKP6, NMNAT1, NMT2, NPIPB11, NPM1P24, NPM1P31, NPM1P40, NPM1P48, NPM1P50, NR1D2, OLFML1, OPHN1, OR2A4,
OR52H1, ORC2, PIGW, PLA2G6, PMS2P5, PNPLA1, POLR2F, PPM1AP1, PRDM15, PSMB3P2, PSMC1P10, PSMC1P8, PSPN, RABGAP1, RBMXP2, RBMXP4, RFX5, RGS1, RNF170, RP1-145M24.1, RP11-104G3.7, RP11-109N23.6, RP11-19N8.2, RP11-214N16.2, RP11-247I13.3,
RP11-254B13.4, RP11-275I14.2, RP11-302B13.1, RP11-309P22.1, RP11-321E2.2, RP11-339B9.1, RP11-345J4.5, RP11-356C4.6, RP11-358L22.2, RP11-386I23.1, RP11-39C10.1, RP11-404O13.4, RP11-420K14.2, RP11-420K14.3, RP11-429P3.2, RP11-435I10.3, RP11-438P9.2, RP11-44M6.3, RP11-463H24.1, RP11-478H16.1, RP11-484L7.2, RP11-510I6.2, RP11-544A12.5, RP11-552O4.2, RP11-567M21.3,
RP11-597G23.1, RP11-597K23.1, RP11-603K19.1, RP11-638L3.4, RP11-643G16.4, RP11-686G8.1, RP11-690G19.4, RP11-700P18.2, RP11-747H12.7, RP11-758N13.3, RP11-83A24.1, RP11-95M15.2, RP11-989E6.13, RP3-445O10.1, RP5-1059H15.1, RPL10P3, RPL12P39, RPL15P4, RPL17P1, RPL18P11, RPL21P23, RPL23AP6, RPL23P2, RPL30P5, RPL32P29,
RPL35AP33, RPL7AP65, RPL7AP7, RPL7P38, RPS12P23, RPS3AP22, RPS4XP15, RPS4XP20, RPS4XP9, RPS5P3, SAMD13, SEH1L, SENP6, SEPTIN14P19, SEPTIN7P8, SHH, SLC16A7, SLC25A19, SLC36A2, SPAG1, SPDYE14, SPDYE7P, SPMAP1, ST13P2, ST13P3,
STAG2, STPG4, SUMO2P7, SYTL4, TAF8, TAS2R5, TCEANC2, TEKT2, TEX13D, TFEC, TIPIN, TM2D1, TOX4P1, TPM3P1, TPRG1, TPT1P3, TPTE2P6, TRIM41, TRIM69, TRIT1, TSLIG3B, TSPYL3, TSSC2, UBA52P7, UBE2D3P1,
UQCRHL, USP40, USPL1, VSTM2L, WDPCP, WDR97, WNT10B, XAGE5, XPC, XRCC1, YWHAZP2, ZAN, ZDHHC24, ZKSCAN3, ZMAT5, ZNF141, ZNF157, ZNF177, ZNF486, ZNF559-ZNF177, ZNF70, ZNF766, ZNF844, ZSWIM5

Gene set: KRTAP5-9 human tf ARCHS4 coexpression
